Organism: Bos taurus
Source: Gene Ontology annotations
Aspect: biological process
Evidence codes: IEA electronic annotation

Genes annotated directly: involved in, IEA (4):
ACVR1C, GJA1, NODAL, TIMP1

GO term: negative regulation of trophoblast cell migration
Any process that stops, prevents or reduces the frequency, rate or extent of trophoblast cell migration.
Identifier: GO:1901164
Synonyms: down regulation of trophoblast cell migration; down-regulation of trophoblast cell migration; downregulation of trophoblast cell migration
Parent terms: is a negative regulation of cell migration; is a negative regulation of multicellular organismal process; is a regulation of trophoblast cell migration; is a negative regulation of reproductive process
Regulates: negatively regulates trophoblast cell migration
